Disease: Broad phalanx
Species: Homo sapiens
Database: DisGeNET, all sources
UMLS: C1855185
Class: Finding

Score 0.1 to 0.3 (6):
- BGN (biglycan)
- SLC26A2 (solute carrier family 26 member 2)
- FGFR1 (fibroblast growth factor receptor 1)
- NPR2 (natriuretic peptide receptor 2)
- DDR2 (discoidin domain receptor tyrosine kinase 2)
- RAB33B (RAB33B, member RAS oncogene family)
